Gene list: PMC8020666-pnas.2015855118.sd09.xlsx-LPS 4 Baboon DRSG higherRes-Ensemble Gene Id IRF6
Species: Homo sapiens
Database: Enrichr library Rummagene transcription factors
Study: PMC8020666
Set type: gene sets mined from supplementary tables of open-access papers
Resource: https://rummagene.com/

Genes (97):
- AIRE (autoimmune regulator)
- ANKRD10 (ankyrin repeat domain 10)
- ARHGEF26 (Rho guanine nucleotide exchange factor 26)
- ARRDC2 (arrestin domain containing 2)
- ASB13 (ankyrin repeat and SOCS box containing 13)
- ATXN1L (ataxin 1 like)
- BICD1 (BICD cargo adaptor 1)
- BICRA (BRD4 interacting chromatin remodeling complex associated protein)
- CD200R1 (CD200 receptor 1)
- CD200R1L (CD200 receptor 1 like)
- CHD7 (chromodomain helicase DNA binding protein 7)
- CRTAM (cytotoxic and regulatory T cell molecule)
- DCBLD1 (discoidin, CUB and LCCL domain containing 1)
- DCN (decorin)
- DEPDC1B (DEP domain containing 1B)
- DHCR24 (24-dehydrocholesterol reductase)
- DMAP1 (DNA methyltransferase 1 associated protein 1)
- ECHDC3 (enoyl-CoA hydratase domain containing 3)
- EIF2AK3 (eukaryotic translation initiation factor 2 alpha kinase 3)
- EPB41L4A (erythrocyte membrane protein band 4.1 like 4A)
- EPHA8 (EPH receptor A8)
- ETHE1 (ETHE1 persulfide dioxygenase)
- FAM89B (family with sequence similarity 89 member B)
- FBXO42 (F-box protein 42)
- FURIN (furin, paired basic amino acid cleaving enzyme)
- GADD45A (growth arrest and DNA damage inducible alpha)
- GLA (galactosidase alpha)
- GMNN (geminin DNA replication inhibitor)
- GRB7 (growth factor receptor bound protein 7)
- HERPUD2 (HERPUD family member 2)
- HIPK2 (homeodomain interacting protein kinase 2)
- HK2 (hexokinase 2)
- HSBP1L1 (heat shock factor binding protein 1 like 1)
- IL17C (interleukin 17C)
- INSL3 (insulin like 3)
- KCNN4 (potassium calcium-activated channel subfamily N member 4)
- KCTD20 (potassium channel tetramerization domain containing 20)
- LAMC1 (laminin subunit gamma 1)
- LOXHD1 (lipoxygenase homology PLAT domains 1)
- LPIN2 (lipin 2)
- LTBP1 (latent transforming growth factor beta binding protein 1)
- LTBP3 (latent transforming growth factor beta binding protein 3)
- LYST (lysosomal trafficking regulator)
- MAP1A (microtubule associated protein 1A)
- MAPK6 (mitogen-activated protein kinase 6)
- MAT2A (methionine adenosyltransferase 2A)
- MERTK (MER proto-oncogene, tyrosine kinase)
- MFAP3L (microfibril associated protein 3 like)
- MIB1 (MIB E3 ubiquitin protein ligase 1)
- MORC3 (MORC family CW-type zinc finger 3)
- MPC1 (mitochondrial pyruvate carrier 1)
- MYL11 (myosin light chain 11)
- OSMR (oncostatin M receptor)
- PGGT1B (protein geranylgeranyltransferase type I subunit beta)
- PHIP (PHIP subunit of CUL4-Ring ligase complex)
- PIH1D2 (PIH1 domain containing 2)
- PKN3 (protein kinase N3)
- PLCB3 (phospholipase C beta 3)
- POU2F1 (POU class 2 homeobox 1)
- PROCA1 (protein interacting with cyclin A1)
- PTPRO (protein tyrosine phosphatase receptor type O)
- RAB3IP (RAB3A interacting protein)
- RAVER2 (ribonucleoprotein, PTB binding 2)
- RRP36 (ribosomal RNA processing 36)
- RRP8 (ribosomal RNA processing 8)
- SFT2D1 (SFT2 domain containing 1)
- SIGLEC14 (sialic acid binding Ig like lectin 14)
- SIGLEC5 (sialic acid binding Ig like lectin 5)
- SIX5 (SIX homeobox 5)
- SLC25A12 (solute carrier family 25 member 12)
- SLC36A4 (solute carrier family 36 member 4)
- SPSB4 (splA/ryanodine receptor domain and SOCS box containing 4)
- ST6GALNAC1 (ST6 N-acetylgalactosaminide alpha-2,6-sialyltransferase 1)
- STYX (serine/threonine/tyrosine interacting protein)
- TEAD2 (TEA domain transcription factor 2)
- TECR (trans-2,3-enoyl-CoA reductase)
- TEP1 (telomerase associated protein 1)
- TESK2 (testis associated actin remodelling kinase 2)
- TFPI (tissue factor pathway inhibitor)
- THRB (thyroid hormone receptor beta)
- TNFRSF11A (TNF receptor superfamily member 11a)
- TP53INP1 (tumor protein p53 inducible nuclear protein 1)
- TRAF3 (TNF receptor associated factor 3)
- UBN2 (ubinuclein 2)
- UCP3 (uncoupling protein 3)
- WNT11 (Wnt family member 11)
- WSCD1 (WSC domain sialate O sulfotransferase 1)
- ZBED6 (zinc finger BED-type containing 6)
- ZBTB33 (zinc finger and BTB domain containing 33)
- ZC3HAV1L (ZC3HAV1 like)
- ZFYVE26 (zinc finger FYVE-type containing 26)
- ZNF486 (zinc finger protein 486)
- ZNF506 (zinc finger protein 506)
- ZNF679 (zinc finger protein 679)
- ZNF722 (zinc finger protein 722)
- ZNF735 (zinc finger protein 735)
- ZNF770 (zinc finger protein 770)
